Diabetes Mellitus
Homo sapiens, Comparative Toxicogenomics Database

Identifier: MESH:D003920

Marker or mechanism genes (30):
- A: PMID 1473152, 25620042
- ADIPOQ (adiponectin, C1Q and collagen domain containing): PMID 12860835
- ADRB1 (adrenoceptor beta 1): PMID 18378355
- ALPK1 (alpha kinase 1): PMID 27542954
- AOC3 (amine oxidase copper containing 3): PMID 23154672
- CAT (catalase): PMID 11117918
- CP (ceruloplasmin): PMID 12572680
- CPT1A (carnitine palmitoyltransferase 1A): PMID 19233164
- CYBB (cytochrome b-245 beta chain): PMID 23723366
- FN1 (fibronectin 1): PMID 20551625
- INS (insulin): PMID 11446671, 15628829, 17855560, 18162506, 2055425
- INS2: PMID 19775285
- IRS1 (insulin receptor substrate 1): PMID 10591678
- KIF1A (kinesin family member 1A): PMID 23776493
- KIF5B (kinesin family member 5B): PMID 23776493
- LEPR (leptin receptor): PMID 15028607
- MAP3K5 (mitogen-activated protein kinase kinase kinase 5): PMID 16731828
- MT-ATP6 (mitochondrially encoded ATP synthase 6): PMID 18273840
- MT2A (metallothionein 2A): PMID 27122239
- NCF1 (neutrophil cytosolic factor 1): PMID 23723366
- NR1I2 (nuclear receptor subfamily 1 group I member 2): PMID 20869355
- NR1I3 (nuclear receptor subfamily 1 group I member 3): PMID 20869355
- POMC (proopiomelanocortin): PMID 19153526
- PON1 (paraoxonase 1): PMID 16229851, 19022366
- PTGS2 (prostaglandin-endoperoxide synthase 2): PMID 15885672
- RAC1 (Rac family small GTPase 1): PMID 23723366
- SIRT1 (sirtuin 1): PMID 24894401
- SOD1 (superoxide dismutase 1): PMID 23786522
- THBS2 (thrombospondin 2): PMID 23723366
- ZFP57 (ZFP57 zinc finger protein): PMID 18622393

Therapeutic target genes (2):
- INS (insulin): PMID 11446671, 15628829, 17855560, 18162506, 2055425
- PPARG (peroxisome proliferator activated receptor gamma): PMID 16168052
